Organism: Homo sapiens
Source: Harmonizome dataset NURSA Protein Complexes
Set type: protein complex
Association: protein-protein complex associations by identification of protein in complex recovered using IP-MS
Measurement: protein complex by immuno-precipitation followed by mass spectrometry

Genes (57):
- POLR1E (RNA polymerase I subunit E)
- H2AZ2 (H2A.Z variant histone 2)
- UBC (ubiquitin C)
- TUBB (tubulin beta class I)
- GSTM3 (glutathione S-transferase mu 3)
- ERH (ERH mRNA splicing and mitosis factor)
- HSPA8 (heat shock protein family A (Hsp70) member 8)
- EXOSC10 (exosome component 10)
- MKI67 (marker of proliferation Ki-67)
- RPS3A (ribosomal protein S3A)
- NUMA1 (nuclear mitotic apparatus protein 1)
- RFC1 (replication factor C subunit 1)
- MYL12B (myosin light chain 12B)
- CBR1 (carbonyl reductase 1)
- H4C1 (H4 clustered histone 1)
- HSPB1 (heat shock protein family B (small) member 1)
- RPL7 (ribosomal protein L7)
- FHL3 (four and a half LIM domains 3)
- PRPF19 (pre-mRNA processing factor 19)
- DSP (desmoplakin)
- NPM1 (nucleophosmin 1)
- LMNA (lamin A/C)
- TUBA1C (tubulin alpha 1c)
- RFC2 (replication factor C subunit 2)
- HSPA1A (heat shock protein family A (Hsp70) member 1A)
- GAR1 (GAR1 ribonucleoprotein)
- PRKDC (protein kinase, DNA-activated, catalytic subunit)
- RFC4 (replication factor C subunit 4)
- CLCF1 (cardiotrophin like cytokine factor 1)
- ACTB (actin beta)
- RNASE1 (ribonuclease A family member 1, pancreatic)
- RPS8 (ribosomal protein S8)
- CDC5L (cell division cycle 5 like)
- UBQLN1 (ubiquilin 1)
- HNRNPU (heterogeneous nuclear ribonucleoprotein U)
- PRDX2 (peroxiredoxin 2)
- CDHR5 (cadherin related family member 5)
- NUCLEOLIN (nucleolin multifunctional protein)
- TOP2B (DNA topoisomerase II beta)
- RPLP2 (ribosomal protein lateral stalk subunit P2)
- RPS13 (ribosomal protein S13)
- LAMB4 (laminin subunit beta 4)
- H2BC13 (H2B clustered histone 13)
- DCD (dermcidin)
- MYH9 (myosin heavy chain 9)
- EXOSC2 (exosome component 2)
- RPLP0 (ribosomal protein lateral stalk subunit P0)
- BARD1 (BRCA1 associated RING domain 1)
- NAT10 (N-acetyltransferase 10)
- HSPA5 (heat shock protein family A (Hsp70) member 5)
- MYL6 (myosin light chain 6)
- TOP2A (DNA topoisomerase II alpha)
- GALNT5 (polypeptide N-acetylgalactosaminyltransferase 5)
- NFYA (nuclear transcription factor Y subunit alpha)
- MUC16 (mucin 16, cell surface associated)
- FLNA (filamin A)
- RPL11 (ribosomal protein L11)

Gene set: BL861 (CSPG4)
